Organism: Homo sapiens
Source: Harmonizome dataset GO Biological Process Annotations 2015
Set type: biological process

Genes (2301):
ABLIM2 ABLIM3 ABRA ABT1 ACAD8 ACTL6A ACTL6B ACTR5 ACTR8 ADIRF ADNP ADNP2 AEBP1 AEBP2 AFF3 AFF4 AGO1 AGO2 AHR AHRR AIRE AJUBA AKIRIN2 AKNA ALKBH4
ALX1 ALX3 ALX4 ALYREF ANG ANP32A APBB1 APEX1 AR ARGFX ARGLU1 ARHGAP22 ARHGAP35 ARID1A ARID1B ARID2 ARID3A ARID3B ARID3C ARID4A ARID4B ARID5A ARID5B ARNT ARNT2
ARRB1 ARRB2 ARX ASCC1 ASCC2 ASCC3 ASCL1 ASCL2 ASCL3 ASCL4 ASF1A ASF1B ASH1L ASH2L ASXL1 ASXL2 ASXL3 ATAD2 ATF1 ATF2 ATF3 ATF4 ATF5 ATF6 ATF6B
ATF7 ATF7IP ATF7IP2 ATMIN ATN1 ATOH1 ATOH7 ATOH8 ATP1B4 ATRX ATXN1 ATXN1L ATXN3 ATXN3L ATXN7 ATXN7L3 BACH1 BACH2 BAHD1 BANP BARHL1 BARHL2 BARX1 BARX2 BATF
BATF2 BATF3 BAZ1A BAZ1B BAZ2A BAZ2B BBX BCAS3 BCL11A BCL11B BCL3 BCL6 BCL9L BCLAF1 BCOR BCORL1 BDP1 BHLHA15 BHLHA9 BHLHE22 BHLHE23 BHLHE40 BHLHE41 BIRC2 BIRC5
BMAL1 BMAL2 BMPR1A BMPR2 BNC1 BNC2 BPTF BRD2 BRD3 BRD4 BRD7 BRD8 BRD9 BRDT BRF1 BRF2 BRMS1 BRMS1L BRPF1 BRWD1 BSX BTF3 BTG2 BTK BUD23
BZW1 C1D C1QBP C5AR1 CALCOCO1 CAMTA1 CAMTA2 CAND2 CARF CARM1 CASP8AP2 CASZ1 CAVIN1 CAVIN4 CBFA2T3 CBFB CBX2 CBX3 CBX4 CBX6 CBX7 CBX8 CC2D1A CC2D1B CCAR1
CCDC59 CCDC85B CCNC CCND1 CCNH CCNK CCNL1 CCNL2 CCNT1 CCNT2 CDC40 CDC5L CDC73 CDCA7 CDCA7L CDK7 CDK8 CDK9 CDKN2B CDX2 CDX4 CDYL CEBPA CEBPB CEBPD
CEBPE CEBPG CEBPZ CENPU CGGBP1 CHAF1B CHCHD3 CHD1 CHD2 CHD3 CHD4 CHD5 CHD6 CHD7 CHD8 CHD9 CHEK2 CHMP1A CHTOP CHURC1 CIART CIC CIDEA CIDEC CIITA
CIPC CIRSR CITED1 CITED2 CITED4 CLOCK CLP1 CNBP CNOT1 CNOT10 CNOT11 CNOT2 CNOT3 CNOT6 CNOT6L CNOT7 CNOT8 CNOT9 COL4A2 COMMD1 COMMD10 COMMD2 COMMD3 COMMD4 COMMD5
COMMD6 COMMD7 COMMD8 COMMD9 COPRS COPS2 COPS5 CPSF1 CPSF2 CPSF3 CPSF7 CRCP CREB1 CREB3 CREB3L1 CREB3L2 CREB3L3 CREB3L4 CREB5 CREBL2 CREBRF CREBZF CREM CRTC1 CRTC2
CRTC3 CRX CRY1 CRY2 CSNK2A1 CSNK2A2 CSRNP1 CSRNP2 CSRNP3 CSTF1 CSTF2 CSTF3 CTBP1 CTBP2 CTCF CTCFL CTDP1 CTNNB1 CTNND1 CTNND2 CTR9 CUX1 CUX2 CXXC1 DACH2
DAPK3 DAXX DBP DCAF1 DCANP1 DDI2 DDIT3 DDN DDX1 DDX17 DDX21 DDX3X DDX5 DDX54 DEAF1 DEDD DEDD2 DEK DENND4A DEPDC1 DHX36 DHX38 DIDO1 DLX5 DMAP1
DMBX1 DMRT1 DMRT2 DMRT3 DMRTA1 DMRTB1 DMRTC2 DMTF1 DNAJC2 DNMT1 DNTTIP1 DNTTIP2 DPF1 DPF2 DPF3 DPPA2 DPPA4 DPRX DPY30 DR1 DRAP1 DRG1 DRGX DTX1 DUX1
DUX4L4 DUXA DVL1 DVL2 DYNLL1 E2F1 E2F4 E2F5 E2F6 E2F7 E2F8 E4F1 EAF1 EAF2 EBF1 EBF2 EBF3 EBF4 ECD EDF1 EDRF1 EED EEF1A1 EEF1D EFCAB6
EGR1 EGR2 EGR3 EGR4 EHF EID1 EID2 EID2B EID3 EIF2AK2 ELF1 ELF2 ELF3 ELF4 ELF5 ELK1 ELK3 ELK4 ELL ELL2 ELL3 ELOA ELOA2 ELOA3BP ELOA3DP
ELOB ELOC ELOF1 ELP5 ELP6 EMSY ENO1 EOMES EP300 EPAS1 EPC1 EPC2 ERBB2 ERBB4 ERCC2 ERCC3 ERCC6 EREG ERF ERG ERN1 ERN2 ESF1 ESR1 ESX1
ETS1 ETS2 ETV1 ETV2 ETV3 ETV3L ETV4 ETV5 ETV6 ETV7 EWSR1 EYA1 EYA2 EYA3 EYA4 EZH1 EZH2 FAM120B FAM170A FASLG FERD3L FEV FEZF1 FEZF2 FGFR1
FHIT FHL2 FIGLA FIZ1 FLI1 FLII FLNA FOS FOSB FOSL1 FOSL2 FOXA1 FOXA2 FOXA3 FOXB1 FOXB2 FOXC1 FOXC2 FOXD1 FOXD2 FOXD3 FOXD4 FOXD4L1 FOXD4L3 FOXD4L4
FOXD4L5 FOXD4L6 FOXE1 FOXE3 FOXF1 FOXF2 FOXG1 FOXH1 FOXI1 FOXI2 FOXI3 FOXJ1 FOXJ2 FOXJ3 FOXK1 FOXK2 FOXL1 FOXL2 FOXM1 FOXN1 FOXN2 FOXN3 FOXN4 FOXO1 FOXO3
FOXO4 FOXP1 FOXP2 FOXP3 FOXP4 FOXQ1 FOXR1 FOXR2 FOXS1 FRYL FSTL3 FUBP1 FUBP3 GABPA GABPB1 GABPB2 GATA1 GATA2 GATA3 GATA4 GATA5 GATA6 GATAD2A GATAD2B GBX1
GBX2 GCFC2 GCM1 GCM2 GFI1 GFI1B GLI1 GLI2 GLI3 GLIS1 GLIS2 GLIS3 GMEB1 GMEB2 GPBP1 GPBP1L1 GRHL1 GRHL2 GRHL3 GSX1 GSX2 GTF2A1 GTF2A1L GTF2A2 GTF2B
GTF2E1 GTF2E2 GTF2F1 GTF2F2 GTF2H1 GTF2H3 GTF2H4 GTF2I GTF2IRD1 GTF2IRD2 GTF2IRD2B GTF3A GTF3C1 GTF3C2 GTF3C3 GTF3C4 GTF3C5 GTF3C6 GZF1 HABP4 HACE1 HAND1 HAND2 HBP1 HCFC1
HDAC1 HDAC10 HDAC11 HDAC2 HDAC3 HDAC4 HDAC5 HDAC6 HDAC7 HDAC8 HDAC9 HDGF HDGFL2 HELLS HELT HELZ2 HES1 HES2 HES3 HES4 HES5 HES6 HES7 HESX1 HEXIM1
HEXIM2 HEY1 HEY2 HEYL HHEX HIC1 HIC2 HIF1A HIF1AN HIF3A HINFP HINT1 HIP1 HIPK1 HIPK2 HIPK3 HIRA HIVEP1 HIVEP2 HIVEP3 HLF HLTF HLX HMBOX1 HMG20A
HMG20B HMGA1 HMGA2 HMGN5 HMX1 HMX2 HMX3 HNF1A HNF1B HNRNPD HNRNPDL HNRNPK HNRNPUL1 HOMEZ HOPX HOXA1 HOXA10 HOXA11 HOXA13 HOXA2 HOXA3 HOXA4 HOXA5 HOXA6 HOXA7
HOXA9 HOXB1 HOXB13 HOXB2 HOXB3 HOXB4 HOXB5 HOXB6 HOXB7 HOXB8 HOXB9 HOXC10 HOXC11 HOXC12 HOXC13 HOXC4 HOXC5 HOXC6 HOXC8 HOXC9 HOXD1 HOXD10 HOXD11 HOXD12 HOXD13
HOXD3 HOXD4 HOXD8 HOXD9 HR HSF1 HSF2 HSF2BP HSF4 HSF5 HSPA8 HTATSF1 ICE1 ICE2 ID1 ID2 ID3 ID4 IFI16 IFT57 IGHMBP2 IKBKG IKZF1 IKZF2 IKZF3
IKZF4 IKZF5 IL16 IL33 ILF2 ILF3 ING2 ING3 ING5 INO80B INO80C INO80D INO80E INSM1 INSM2 IRAK1BP1 IRF1 IRF2 IRF2BP1 IRF2BP2 IRF3 IRF4 IRF5 IRF6 IRF7
IRF8 IRF9 IRX3 IRX5 ISX ITGB1BP1 ITGB3BP IVNS1ABP IWS1 JADE1 JARID2 JAZF1 JDP2 JMJD1C JMJD6 JUN JUNB JUND KANK1 KANK2 KAT2A KAT2B KAT5 KAT6A KAT6B
KAT7 KAT8 KCNIP3 KCTD1 KDM1A KDM1B KDM2A KDM2B KDM3A KDM3B KDM4A KDM4B KDM4C KDM4D KDM4E KDM5A KDM5B KDM5C KDM7A KDM8 KEAP1 KHDRBS1 KHDRBS2 KHDRBS3 KHSRP
KLF1 KLF10 KLF11 KLF12 KLF13 KLF15 KLF16 KLF17 KLF2 KLF3 KLF4 KLF5 KLF6 KLF7 KLF8 KLF9 KLHL31 KMT2A KMT2B KMT2C KMT2D KMT2E KMT5A KMT5B KMT5C
L3MBTL1 L3MBTL2 L3MBTL3 L3MBTL4 LBH LBX1 LBX2 LCOR LCORL LDB1 LEF1 LEO1 LHX1 LHX2 LHX3 LHX4 LHX5 LHX6 LHX8 LIF LIMD1 LIN52 LIN54 LIN9 LITAF
LMCD1 LMO2 LMO3 LMO4 LMX1A LMX1B LOXL2 LPIN1 LPIN2 LPXN LRIF1 LRPPRC LRRFIP1 LSM10 LSM11 LTF LYL1 LZTS1 MACC1 MAD2L2 MAF MAF1 MAFA MAFB MAFF
MAFG MAFK MAGEA1 MAGOH MAK MAMLD1 MAMSTR MAP2K6 MAP3K7 MAP3K9 MAPK1 MAPK11 MAPK12 MAPK13 MAPK14 MAPK3 MAX MBD1 MBD2 MBD3 MBD3L1 MBD3L3 MBD3L4 MBTD1 MCIDAS
MCRS1 MCTS1 MDFIC MEAF6 MECOM MECP2 MED1 MED11 MED12L MED13L MED16 MED18 MED19 MED20 MED21 MED22 MED28 MED29 MED4 MED9 MEF2A MEF2C MEF2D MEIS1 MEIS2
MEN1 MEOX1 MEOX2 MESP1 MESP2 MGA MIDEAS MIER1 MIER2 MIER3 MITF MIXL1 MKX MLF1 MLLT1 MLLT10 MLLT3 MLX MLXIP MLXIPL MMS19 MNAT1 MNDA MNT MNX1
MORF4L1 MORF4L2 MOV10 MPHOSPH8 MRGBP MRPL12 MRTFA MRTFB MSC MSGN1 MSL3 MSX1 MSX2 MTA1 MTERF1 MTERF2 MTERF3 MTERF4 MTF1 MTPAP MXD1 MXD3 MXD4 MXI1 MYB
MYBBP1A MYBL1 MYBL2 MYC MYCBP MYCBP2 MYEF2 MYF5 MYF6 MYNN MYOCD MYOD1 MYOG MYPOP MYRF MYSM1 MYT1 MYT1L MZF1 NAA15 NAB1 NAB2 NACA NACC1 NACC2
NANOG NCBP1 NCBP2 NCOA1 NCOA2 NCOA3 NCOA4 NCOA5 NCOA7 NCOR1 NCOR2 NDN NEDD4L NELFA NELFB NELFCD NELFE NEUROD1 NEUROD2 NEUROD4 NEUROD6 NEUROG1 NEUROG2 NEUROG3 NFAT5
NFATC1 NFATC2 NFATC3 NFATC4 NFE2 NFE2L1 NFE2L2 NFE2L3 NFE4 NFIA NFIB NFIC NFIL3 NFIX NFKB1 NFKB2 NFKBIB NFKBIZ NFRKB NFX1 NFXL1 NFYA NFYB NFYC NHLH1
NHLH2 NIFK NKAP NKRF NKX2-1 NKX2-2 NKX2-3 NKX2-5 NKX2-6 NKX2-8 NKX3-1 NKX3-2 NKX6-1 NKX6-3 NLK NMI NOBOX NOC2L NOCT NOL11 NONO NOTO NPAS1 NPAS2 NPAS3
NPAS4 NPAT NPM3 NR2E3 NR2F2 NR3C1 NR4A2 NRF1 NRIP1 NRIP2 NRL NSD1 NSD2 NSD3 NUDT21 NUP62 NUPR1 OLIG1 OLIG2 OLIG3 ONECUT1 ONECUT2 ONECUT3 OSR1 OTP
OVOL1 OVOL2 OVOL3 PA2G4 PABPN1 PADI4 PAF1 PAPOLA PARP1 PARP14 PARP15 PATZ1 PAWR PAX1 PAX2 PAX3 PAX4 PAX5 PAX6 PAX7 PAX8 PAX9 PAXBP1 PAXIP1 PBRM1
PBX1 PBX2 PBX3 PBX4 PCBD1 PCF11 PCGF1 PCGF2 PCGF3 PCGF5 PCGF6 PDPK1 PDX1 PEG3 PELP1 PER1 PER2 PER3 PERM1 PHB1 PHB2 PHF1 PHF10 PHF11 PHF12
PHF19 PHF2 PHF20 PHF21A PHF3 PHF5A PHF6 PHF8 PHOX2A PHOX2B PHRF1 PHTF1 PHTF2 PIAS1 PIAS2 PIAS3 PIAS4 PIR PITX1 PITX2 PITX3 PKN1 PKN2 PKNOX1 PLAG1
PLAGL1 PLAGL2 PML PNN PNRC1 PNRC2 POLR1A POLR1B POLR1C POLR1D POLR1E POLR1F POLR1G POLR1H POLR2A POLR2B POLR2C POLR2D POLR2E POLR2F POLR2G POLR2H POLR2I POLR2J POLR2K
POLR2L POLR3A POLR3B POLR3C POLR3D POLR3F POLR3G POLR3GL POLR3H POLR3K POLRMT POU1F1 POU2AF1 POU2F1 POU2F2 POU2F3 POU3F1 POU3F2 POU3F3 POU3F4 POU4F1 POU4F2 POU5F1 POU5F1B POU5F2
POU6F1 POU6F2 PPARD PPARGC1B PPM1A PPP1R10 PPP1R13L PPP1R1B PPP1R8 PPP5C PPRC1 PQBP1 PRAME PRDM1 PRDM10 PRDM12 PRDM13 PRDM14 PRDM15 PRDM16 PRDM2 PRDM4 PRDM5 PRDM6 PRDM8
PRDM9 PREB PRKAA1 PRKAA2 PRKCB PRKN PRMT5 PRMT6 PRMT7 PROX1 PROX2 PRR13 PSIP1 PSMC5 PSPC1 PTF1A PTGER3 PTH PTMA PTOV1 PTPN14 PTTG1 PUF60 PURA PURB
PWP1 RASL11A RAX RAX2 RB1 RB1CC1 RBBP4 RBBP5 RBBP7 RBL1 RBL2 RBM15B RBM39 RBM8A RBMX RBPJL RBPMS RCBTB1 RCOR1 RCOR2 RCOR3 REL RELA RELB RERE
REST RFC1 RFX1 RFX2 RFX3 RFX4 RFX5 RFX6 RFX8 RFXANK RGS12 RHOXF1 RING1 RIOX1 RIOX2 RIPPLY1 RIPPLY3 RLF RLIM RNASEK RNF10 RNF111 RNF14 RNF2 RNF4
RNGTT RNMT RNPS1 RO60 RPAP1 RPAP2 RPRD1B RPS27A RPS3 RRAGC RREB1 RRN3 RRP8 RTRAF RUNX1 RUNX1T1 RUNX3 RUVBL1 RUVBL2 RYBP SAFB SAFB2 SALL1 SALL2 SALL3
SALL4 SAMD4B SAP130 SAP18 SAP25 SAP30 SAP30BP SAP30L SARNP SATB1 SATB2 SBNO2 SCAF1 SCAI SCAND1 SCMH1 SCML1 SCML2 SCML4 SCRT1 SCRT2 SCX SCYL1 SEC14L2 SERPINE1
SERTAD1 SERTAD2 SERTAD3 SETD1A SETD1B SETD3 SETD7 SETDB1 SETSIP SF1 SFMBT1 SFPQ SFSWAP SGF29 SHOX SIM1 SIM2 SIN3A SIN3B SIRT1 SIRT2 SIRT7 SIX1 SIX3 SIX4
SIX5 SKI SKIC8 SKIL SKOR1 SKOR2 SLBP SLC25A33 SLC2A4RG SLC30A9 SLIRP SLTM SMAD1 SMAD2 SMAD3 SMAD4 SMAD5 SMAD6 SMAD7 SMAD9 SMARCA1 SMARCA2 SMARCA4 SMARCB1 SMARCC1
SMARCC2 SMARCD2 SMARCD3 SMURF2 SMYD1 SMYD2 SNAI2 SNAI3 SNAPC1 SNAPC2 SNAPC3 SNAPC4 SNAPC5 SND1 SNF8 SNRPB SNRPD3 SNRPE SNRPF SNRPG SOHLH1 SOX1 SOX10 SOX11 SOX12
SOX13 SOX14 SOX15 SOX17 SOX18 SOX2 SOX21 SOX3 SOX30 SOX4 SOX5 SOX6 SOX7 SOX8 SOX9 SP1 SP100 SP110 SP2 SP3 SP4 SP5 SP6 SP7 SP8
SP9 SPATA24 SPDEF SPEN SPI1 SPIB SPIC SPIN1 SPOCD1 SPZ1 SRA1 SRCAP SREBF1 SREBF2 SRF SRFBP1 SRRM1 SRRT SRSF1 SRSF11 SRSF2 SRSF3 SRSF4 SRSF5 SRSF6
SRSF7 SRSF9 SRY SS18 SS18L1 SSBP3 SSRP1 SSX1 SSX3 SSX5 SSX7 ST18 STAT1 STAT2 STAT3 STAT4 STAT5A STAT5B STAT6 SUB1 SUDS3 SUPT16H SUPT3H SUPT4H1 SUPT5H
SUPT6H SUPT7L SUV39H1 SUV39H2 SUZ12 TADA1 TADA2A TADA2B TADA3 TAF1 TAF10 TAF11 TAF12 TAF13 TAF1A TAF1B TAF1C TAF1D TAF1L TAF2 TAF3 TAF4 TAF4B TAF5 TAF5L
TAF6 TAF7 TAF8 TAF9 TAF9B TAL1 TAL2 TARDBP TBL1X TBL1XR1 TBL1Y TBP TBPL1 TBR1 TBX1 TBX10 TBX15 TBX18 TBX19 TBX2 TBX20 TBX21 TBX22 TBX3 TBX4
TBX6 TBXT TCEA1 TCEA3 TCEAL1 TCEAL2 TCEAL3 TCEAL4 TCEAL5 TCEAL7 TCEAL8 TCEANC TCEANC2 TCERG1 TCF12 TCF15 TCF19 TCF20 TCF21 TCF24 TCF25 TCF3 TCF7 TCF7L1 TCF7L2
TCFL5 TCOF1 TCP10L TDG TEF TEFM TENM1 TERF2IP TERT TET1 TFAM TFAP2A TFAP2B TFAP2C TFAP2D TFAP2E TFAP4 TFB1M TFB2M TFCP2 TFCP2L1 TFDP1 TFDP2 TFDP3 TFE3
TFEB TFEC TFPT TGFB1I1 TGIF1 TGIF2LX TGIF2LY TGS1 THAP1 THAP11 THAP7 THOC1 THRA THRB THRSP TIMELESS TLE1 TLE2 TLE3 TLE4 TLE5 TLX2 TMEM18 TMF1 TNIP2
TOPORS TOX2 TOX3 TP53 TP53BP1 TP53INP1 TP53INP2 TP63 TP73 TRAF7 TRAPPC2 TRERF1 TRIB3 TRIM22 TRIM24 TRIM27 TRIM29 TRIM33 TRIM37 TRIP11 TRIP13 TRIP4 TRIP6 TRNP1 TRPS1
TRRAP TSC22D1 TSC22D4 TSHZ1 TSHZ2 TSHZ3 TSPYL2 TTF1 TTLL5 TWIST1 TWIST2 TWNK TXK TXLNG TXN TXNIP U2AF2 UBA52 UBB UBC UBE2D1 UBE2D3 UBE2L3 UBP1 UBTF
UCHL5 UHRF1 UIMC1 UNCX UPF3B URI1 USF1 USF2 USP16 USP21 USP22 USP9X UTF1 UTP4 UXT VAX1 VAX2 VEZF1 VGLL1 VGLL2 VGLL3 VGLL4 VIPAS39 VOPP1 VPS25
VPS36 VPS72 VSX1 VSX2 WAC WASL WDR5 WT1 WTIP WWC1 WWTR1 XAB2 XBP1 XRCC5 XRCC6 YAF2 YBX1 YBX2 YBX3 YEATS4 YLPM1 YY1 YY1AP1 YY2 ZBED6
ZBTB1 ZBTB10 ZBTB11 ZBTB12 ZBTB14 ZBTB16 ZBTB17 ZBTB18 ZBTB2 ZBTB20 ZBTB21 ZBTB22 ZBTB24 ZBTB25 ZBTB26 ZBTB3 ZBTB32 ZBTB33 ZBTB34 ZBTB35 ZBTB37 ZBTB38 ZBTB39 ZBTB4 ZBTB40
ZBTB41 ZBTB42 ZBTB43 ZBTB44 ZBTB45 ZBTB46 ZBTB47 ZBTB48 ZBTB49 ZBTB5 ZBTB6 ZBTB7A ZBTB7B ZBTB8A ZBTB8B ZBTB9 ZC3H8 ZCCHC12 ZEB1 ZEB2 ZFAT ZFHX2 ZFHX3 ZFHX4 ZFP1
ZFP14 ZFP2 ZFP28 ZFP3 ZFP30 ZFP37 ZFP41 ZFP42 ZFP57 ZFP62 ZFP64 ZFP69 ZFP69B ZFP82 ZFP90 ZFP92 ZFPM1 ZFPM2 ZFX ZFY ZGLP1 ZGPAT ZHX1 ZHX2 ZHX3
ZIC1 ZIC2 ZIC3 ZIK1 ZIM2 ZIM3 ZKSCAN1 ZKSCAN2 ZKSCAN3 ZKSCAN4 ZKSCAN5 ZKSCAN7 ZKSCAN8 ZMIZ1 ZMIZ2 ZMYM2 ZMYND11 ZMYND15 ZNF10 ZNF100 ZNF101 ZNF107 ZNF112 ZNF114 ZNF117
ZNF12 ZNF121 ZNF124 ZNF132 ZNF133 ZNF134 ZNF135 ZNF136 ZNF138 ZNF14 ZNF140 ZNF141 ZNF142 ZNF143 ZNF148 ZNF154 ZNF155 ZNF157 ZNF16 ZNF160 ZNF165 ZNF169 ZNF17 ZNF174 ZNF175
ZNF18 ZNF180 ZNF181 ZNF182 ZNF184 ZNF189 ZNF19 ZNF195 ZNF197 ZNF2 ZNF20 ZNF200 ZNF202 ZNF205 ZNF208 ZNF211 ZNF212 ZNF213 ZNF214 ZNF215 ZNF217 ZNF219 ZNF22 ZNF221 ZNF222
ZNF223 ZNF224 ZNF225 ZNF226 ZNF227 ZNF229 ZNF23 ZNF230 ZNF232 ZNF233 ZNF234 ZNF235 ZNF236 ZNF239 ZNF24 ZNF248 ZNF25 ZNF250 ZNF251 ZNF253 ZNF254 ZNF256 ZNF257 ZNF26 ZNF260
ZNF263 ZNF264 ZNF266 ZNF267 ZNF268 ZNF273 ZNF274 ZNF275 ZNF276 ZNF277 ZNF28 ZNF280A ZNF280B ZNF280C ZNF280D ZNF281 ZNF282 ZNF283 ZNF284 ZNF285 ZNF286A ZNF286B ZNF287 ZNF292 ZNF296
ZNF3 ZNF30 ZNF300 ZNF302 ZNF304 ZNF311 ZNF316 ZNF317 ZNF318 ZNF319 ZNF32 ZNF320 ZNF322 ZNF324 ZNF324B ZNF326 ZNF329 ZNF331 ZNF333 ZNF334 ZNF335 ZNF337 ZNF33A ZNF33B ZNF34
ZNF341 ZNF343 ZNF345 ZNF347 ZNF35 ZNF350 ZNF354A ZNF354B ZNF354C ZNF358 ZNF362 ZNF366 ZNF367 ZNF37A ZNF382 ZNF383 ZNF384 ZNF385A ZNF391 ZNF394 ZNF395 ZNF396 ZNF397 ZNF398 ZNF404
ZNF407 ZNF408 ZNF41 ZNF410 ZNF414 ZNF415 ZNF416 ZNF417 ZNF418 ZNF419 ZNF420 ZNF423 ZNF425 ZNF426 ZNF429 ZNF43 ZNF430 ZNF431 ZNF432 ZNF433 ZNF436 ZNF438 ZNF439 ZNF44 ZNF440
ZNF441 ZNF442 ZNF443 ZNF444 ZNF445 ZNF446 ZNF449 ZNF451 ZNF454 ZNF460 ZNF461 ZNF462 ZNF467 ZNF468 ZNF469 ZNF470 ZNF471 ZNF473 ZNF479 ZNF48 ZNF480 ZNF483 ZNF484 ZNF485 ZNF486
ZNF488 ZNF490 ZNF491 ZNF492 ZNF493 ZNF496 ZNF497 ZNF500 ZNF501 ZNF502 ZNF503 ZNF506 ZNF507 ZNF510 ZNF511 ZNF512 ZNF512B ZNF513 ZNF514 ZNF516 ZNF517 ZNF518A ZNF518B ZNF519 ZNF521
ZNF524 ZNF526 ZNF527 ZNF528 ZNF529 ZNF530 ZNF532 ZNF534 ZNF536 ZNF540 ZNF541 ZNF543 ZNF544 ZNF546 ZNF547 ZNF548 ZNF549 ZNF550 ZNF551 ZNF552 ZNF554 ZNF555 ZNF556 ZNF557 ZNF558
ZNF559 ZNF560 ZNF561 ZNF562 ZNF563 ZNF564 ZNF565 ZNF566 ZNF567 ZNF568 ZNF569 ZNF57 ZNF570 ZNF571 ZNF572 ZNF573 ZNF574 ZNF575 ZNF576 ZNF577 ZNF578 ZNF579 ZNF580 ZNF581 ZNF582
ZNF583 ZNF584 ZNF585A ZNF585B ZNF586 ZNF587 ZNF592 ZNF593 ZNF594 ZNF596 ZNF597 ZNF599 ZNF600 ZNF605 ZNF606 ZNF607 ZNF610 ZNF611 ZNF613 ZNF614 ZNF615 ZNF616 ZNF618 ZNF619 ZNF620
ZNF621 ZNF623 ZNF624 ZNF625 ZNF626 ZNF627 ZNF628 ZNF629 ZNF630 ZNF638 ZNF639 ZNF641 ZNF644 ZNF646 ZNF648 ZNF649 ZNF652 ZNF653 ZNF654 ZNF655 ZNF658 ZNF660 ZNF662 ZNF664 ZNF665
ZNF667 ZNF668 ZNF669 ZNF670 ZNF671 ZNF672 ZNF674 ZNF675 ZNF676 ZNF677 ZNF679 ZNF680 ZNF681 ZNF682 ZNF683 ZNF684 ZNF687 ZNF688 ZNF689 ZNF69 ZNF692 ZNF696 ZNF697 ZNF699 ZNF7
ZNF70 ZNF700 ZNF701 ZNF703 ZNF705A ZNF705D ZNF705G ZNF707 ZNF708 ZNF709 ZNF71 ZNF710 ZNF711 ZNF713 ZNF714 ZNF716 ZNF718 ZNF721 ZNF726 ZNF727 ZNF729 ZNF730 ZNF732 ZNF735 ZNF736
ZNF737 ZNF74 ZNF740 ZNF746 ZNF749 ZNF750 ZNF75A ZNF75D ZNF76 ZNF761 ZNF763 ZNF764 ZNF765 ZNF766 ZNF768 ZNF77 ZNF770 ZNF771 ZNF772 ZNF773 ZNF774 ZNF775 ZNF776 ZNF777 ZNF778
ZNF780A ZNF780B ZNF781 ZNF782 ZNF784 ZNF785 ZNF786 ZNF787 ZNF789 ZNF79 ZNF790 ZNF791 ZNF792 ZNF793 ZNF799 ZNF8 ZNF80 ZNF800 ZNF805 ZNF808 ZNF81 ZNF812P ZNF813 ZNF816 ZNF821
ZNF823 ZNF827 ZNF829 ZNF83 ZNF835 ZNF836 ZNF837 ZNF84 ZNF841 ZNF844 ZNF845 ZNF846 ZNF85 ZNF850 ZNF860 ZNF862 ZNF865 ZNF875 ZNF878 ZNF879 ZNF883 ZNF891 ZNF90 ZNF91 ZNF92
ZNF93 ZNF98 ZNF99 ZSCAN1 ZSCAN10 ZSCAN16 ZSCAN18 ZSCAN2 ZSCAN20 ZSCAN21 ZSCAN22 ZSCAN23 ZSCAN25 ZSCAN26 ZSCAN29 ZSCAN30 ZSCAN31 ZSCAN32 ZSCAN4 ZSCAN5A ZSCAN5B ZSCAN9 ZXDA ZXDB ZXDC
ZZZ3

Set: nucleic acid-templated transcription
The cellular synthesis of RNA on a template of nucleic acid (DNA or RNA). (Gene Ontology, GO_0097659)
Link: http://amigo.geneontology.org/amigo/term/GO:0097659
